ADRENAL GLAND
Homo sapiens, Enrichr library TISSUES Curated 2025

Set type: genes or proteins expressed in a tissue or cell type
Resource: https://tissues.jensenlab.org/Search

Genes (204):
PQBP1, EVL, HMGCS1, PDE2A, RPL23A, INTS14, PBX3, PARN, TXNRD2, GPSM3, PSMG3, RXYLT1, COXFA4L2, RAB5IF, EIF2B4, PCLAF, CREM, AMDHD1, RBFOX2, ZNF774, SERP1, WASHC3, ZBED8L, RAB18, PLGRKT,
ACOT13, PRELID1, CXCR4, PLPP6, RNASEK, GNG12, CYB5R1, GBGT1, KY, SELENOS, PFDN2, BORCS7, TBL1XR1, MRPL13, AK6, PIPOX, HSPD1, FBXL5, BAIAP2L1, NAT9, EMC3, TMOD3, NDUFA2, CD163L1, LTBR,
RTF2, CHGB, FLOT1, EMILIN2, NSFL1C, NDUFA13, SLC35A4, IL22RA1, SULT2A1, ARMCX1, SLC50A1, VEZT, TAC1, TM9SF3, ZNF302, PAXIP1, DCXR, CHD9, NTMT1, DPH5, KIF22, AKAP7, LNPK, RHBDL2, HSD3B2,
PNN, CENPU, TTC21B, FASTKD2, STMN3, ABHD4, TMBIM4, ARL6IP5, CPB1, ATP6V1A, KIF21A, TMEM167B, CNOT1, FAM13B, ATXN10, RIPK1, PCP4, ITM2B, ZFHX3, CRCP, APH1A, SLC7A6OS, SLC29A1, AGRP, ASB4,
TERF2, TCEAL9, AASDHPPT, PRDX5, SIRT2, XAB2, HSPA14, TOMM7, ARHGAP36, SEH1L, RTCB, UCHL5, MKNK2, TMEM132E, CLN6, AHSA1, FDXR, SLC25A37, SYNE1, MIF4GD, CYP21A2, GBA2, ZNF501, SLC25A40, GTF2H5,
FAM174A, MTARC1, SDR39U1, UBE2T, SELENOK, TDP2, VAPB, PPA1, MFF, CAND1, SH3KBP1, MOB4, SYTL4, NDUFA12, TOM1L1, NRN1, SRD5A1, ZNG1A, CHGA, LARP6, ASMTL, TMBIM6, AKT1, PHKG1, RPS3,
GLT8D1, PAN3, ARHGEF7, CYP11B2, SCO1, SPC25, KCMF1, SERINC1, USP38, TSPAN12, NFATC4, TNXB, POP5, FEZ2, MAGT1, IL33, TRERF1, MRFAP1L1, PPM1B, ANXA4, BCAP29, RAB14, KHDC4, ERG28, NMRAL1,
MRPL17, CNNM3, KRT222, MC2R, MRPL36, SEC14L1, UBA52, MOCS2, TBX3, SLC10A6, TRMT112, PITHD1, PHPT1, RASSF4, SH3BP5, MKRN1, CRBN, GPN3, ANKS1B, TGIF2-RAB5IF, KLC4, DLK1, FYCO1, ZNF470, KCNK17,
BEX2, PNO1, UBE2L3, PHACTR4
